Organism: Caenorhabditis elegans
Source: Gene Ontology annotations
Aspect: biological process
Evidence codes: HEP high-throughput expression pattern; IGI genetic interaction; IMP mutant phenotype

Genes annotated directly (23):
- acl-12 (Putative 1-acyl-sn-glycerol-3-phosphate acyltransferase acl-12): involved in, HEP PMID:16184190
- arl-6 (ADP-ribosylation factor-like protein 6): involved in, HEP PMID:16184190
- cbp-3 (histone acetyltransferase): involved in, HEP PMID:16184190
- clec-67 (C-type lectin domain-containing protein): involved in, HEP PMID:16184190
- dnj-28 (J domain-containing protein): acts upstream of or within, HEP PMID:16184190
- dnj-7 (J domain-containing protein): involved in, HEP PMID:12186849
- F22E5.6 (BTB domain-containing protein): acts upstream of or within, HEP PMID:16184190
- F32D8.7 (BPTI/Kunitz inhibitor domain-containing protein): involved in, HEP PMID:16184190
- F57B9.3 (RNA helicase): involved in, HEP PMID:16184190
- fbxa-60 (F-box domain-containing protein): acts upstream of or within, HEP PMID:16184190
- ggtb-1 (putative geranylgeranyl transferase type-2 subunit beta): involved in, HEP PMID:16184190
- gst-38 (glutathione transferase): involved in, HEP PMID:16184190
- lgmn-1 (legumain): involved in, HEP PMID:16184190
- nas-38 (Zinc metalloproteinase nas-38): involved in, HEP PMID:16184190
- pek-1 (Eukaryotic translation initiation factor 2-alpha kinase pek-1): involved in, IGI with ire-1 PMID:11779465; IGI with xbp-1 PMID:11779465; IMP PMID:11779465
- R02D3.8 (Exonuclease domain-containing protein): involved in, HEP PMID:16184190
- rnf-121 (E3 ubiquitin ligase rnf-121): involved in, IMP PMID:20357004
- sdz-35 (BTB domain-containing protein): acts upstream of or within, HEP PMID:16184190
- T20D4.7 (Thioredoxin domain-containing protein): involved in, HEP PMID:16184190
- tbb-6 (Tubulin beta chain): involved in, HEP PMID:16184190
- Y58A7A.5 (uncharacterized protein): acts upstream of or within, HEP PMID:16184190
- ZC168.2 (uncharacterized protein): acts upstream of or within, HEP PMID:16184190
- ZK1307.8 (Glucosidase 2 subunit beta): involved in, HEP PMID:16184190

GO term: PERK-mediated unfolded protein response
The series of molecular signals mediated by the endoplasmic reticulum membrane stress sensor PERK (PKR-like ER kinase). Begins with activation of PERK in response to endoplasmic reticulum (ER) stress and ends with regulation of a downstream cellular process, e.g. transcription. The main substrate of PERK is the translation initiation factor eIF2alpha. Serine-phosphorylation of eIF2alpha by PERK inactivates eIF2alpha and inhibits general protein translation. In addition, eIF2alpha phosphorylation preferentially increases the translation of selective mRNAs such as ATF4 (activating transcription factor 4), which up regulates a subset of UPR genes required to restore folding capacity.
Identifier: GO:0036499
Synonyms: endoplasmic reticulum unfolded protein response; PERK signaling; PERK branch of UPR; PKR-like ER kinase signal transduction; UPR signaling by PERK stress sensor
Parent terms: is a ER-nucleus signaling pathway; is a endoplasmic reticulum unfolded protein response; is a integrated stress response signaling
